# axonogenesis involved in innervation

Organism: Drosophila melanogaster
Source: Gene Ontology annotations
Aspect: biological process
Evidence codes: IMP mutant phenotype

The neurite development process that generates a long process of a neuron, as it invades a target tissue.

Genes annotated directly (2):
- pros (prospero): involved in, IMP PMID:19270171
- erm (earmuff): involved in, IMP PMID:29513217

Identifier: GO:0060385
Parent terms: is a axonogenesis; part of innervation
